Trigeminal Neuralgia
Homo sapiens, Comparative Toxicogenomics Database

Identifier: MESH:D014277

Marker or mechanism genes (12):
- IL1B (interleukin 1 beta): PMID 27093858
- MAPK8 (mitogen-activated protein kinase 8): PMID 27093858
- AIF1 (allograft inflammatory factor 1): PMID 27093858
- MAPK3 (mitogen-activated protein kinase 3): PMID 27093858
- GFAP (glial fibrillary acidic protein): PMID 27093858
- PRKCG (protein kinase C gamma): PMID 27093858
- TNF (tumor necrosis factor): PMID 27093858
- GRIN1 (glutamate ionotropic receptor NMDA type subunit 1): PMID 27093858
- MAPK9 (mitogen-activated protein kinase 9): PMID 27093858
- CALCA (calcitonin related polypeptide alpha): PMID 27093858
- MAPK1 (mitogen-activated protein kinase 1): PMID 27093858
- FOS (Fos proto-oncogene, AP-1 transcription factor subunit): PMID 27093858
